Transcription factor: TOPORS (TOP1 binding arginine/serine rich protein, E3 ubiquitin ligase)
Species: Homo sapiens
Database: ChEA3 tissue library, skin
Content: genes co-expressed with the factor in samples of this tissue

Co-expressed genes (300):
STYX, BTBD7, UPF2, SREK1IP1, PPIG, REST, USP46, ARID4B, MOB4, EEA1, COIL, KRR1, AC000041.8, BOLA1, HERC2P7, PPP1R3D, MCCC1, ZNF681, GNL2P1, SETP3, KPNA4, CARNMT1, SMC3, RP11-536P16.2, HOMER1,
HMGB1P46, DBR1, LYRM7, RP11-377K22.2, AC013399.3, SNRPEP7, RLIG1, DCP2, NRBF2P4, PAQR3, HMGN2P23, DDX20, C2orf69, PTMA, PPP4R3A, GINS2, MRNIP, AC108059.2, COX20P2, DDX59, CD2AP, AC090286.2, KRT18P24, MAP4K3, FRG1KP,
OTUD6B, RPS15AP38, AP1AR, LRRC69, COQ7, RPS7P14, RP11-23J9.6, CCNT1, ECEL1P2, KIF5B, SMARCAD1, MIER3, TRIM36, VEPH1, SEPTIN10P1, PPM1B, TMEM170A, RP3-347M6.2, NHLRC2, ACBD5, SLC30A9, NDUFA5, ZNF138, LRRC37A7P, PRPF40A,
SYCE1, TLR3, RAD21, SMIM13, PEX13, RMND5A, PRP4K, NAP1L2, CDC37L1, TMX1, UBE3A, TRIM23, ZBTB6, LMBRD2, RBMXL1, PUS7, CTB-1144G6.5, APIP, E2F5, VAPA, CCDC112, ARHGEF26, MORC3, SIAH1, DENR,
FAM135A, KIF21A, P2RY1, CLINT1, PPP1R12A, PTPN2, TSLIG2, SLTM, RBM27, CCNJ, TRIM33, OR6K1P, ZNF148, RPSAP26, VBP1, PTGES3P3, ZRANB2, NKAPD1, ZNF644, HMGB1P12, SUDS3, OSBPL8, YTHDC1, HOOK1, ZNF726,
RP11-283C24.2, MIX23, UBE2K, BCAP29, RP11-419L20.2, ZCCHC4, CTDSPL2, RP11-334A14.2, TMEM68, RP11-174N3.4, DTWD2, OPA1, EFCAB14P1, FEM1B, LYPLA1, CLDN16, HTATSF1, ZNF431, KMT2E, KAT7, APPL1, FGFR1OP2, MAT2B, TRIP11, RAB5A,
CDKN2AIP, FBXO45, PANK3, TCERG1, AC068657.2, PLEKHF2, SRP19, PANK1, DEK, FBXW7, RP11-248J23.5, PRRC1, ABHD17B, SRRM1, CCDC152, MBNL2, TMEM65, HIPK1, USP6NL, EEF1DP3, TRA2A, AFTPH, G2E3, ANKRD46, RBM25,
HMGB1, SPOPL, NACA4P, PARG, CLPX, EEF1AKMT2, IPMK, SRPK1, SLC30A1, PAQR7, PABIR2, CTD-2287O16.1, DDX3X, EFNA5, LRRFIP1, YTHDF2, GRPEL2, PCMTD1, MTHFD2L, TJP1, FDX1, LRRC1, AP4E1, HMGB1P5, PHYHIPL,
GATM, GALNT1, CDX4, UQCRB, COX7B2, RP11-555K12.1, EIF4E, ESF1, ADSS2, GTF2H2, TM9SF3, MTMR6, ARL5A, ATL2, ISCA1, MAP4K5, ARHGEF35, VPS50, RMI1, PPP1R2, MTX3, SLC35A3, SS18L1, CNOT7, SCAMP1,
TMA16, EDEM3, MCM9, RIF1, RP11-570L14.1, GPBP1L1, SVIP, TAPT1, RASA2, GTF2F2, MBTD1, AL928654.7, RP11-64B16.2, TMEM168, ZNF615, ZBTB34, PRKAA1, PDCD4, TSNAX, CLDN8, CCDC186, DNLZ, SP4, BRWD3, RP11-569G9.7,
CH507-9B2.9, ZNF273, CUL5, RP11-77K12.1, MPP7, ZC2HC1A, MRFAP1L1, ATE1, ZRSR2, HACE1, ID4, ANGPTL5, PCF11, MARCHF7, H3-3A, TMEM236, MYO6, MOB1B, ARHGAP12, PPAT, UFL1, ANKRD42, YIPF4, SNF8, AOC4P,
ESCO1, TRIT1, BAZ1A, SLC19A2, CNTD1, RASAL2, TMTC3, ZBTB43, LSM11, STXBP3, AP001052.1, USP6, RPS6KA6, BKGD, LRRC8B, NEBL, SPAG16, SCAI, RP3-476K8.4, OTUD1, PPP4R2, ZBTB18, TSPAN13, AIMP1, POLR2M
